Set: PMC2278091__F1
Species: Homo sapiens
Database: Harmonizome dataset PFOCR Pathway Figure Associations 2024
Description: F igure 1.– (Pathway Figure Optical Character Recognition, )
Study: PMC2278091
Link: https://pfocr.wikipathways.org/figures/PMC2278091__F1.html
Set type: pathway
Association: protein-pathway associations extracted from figures in published literature
Measurement: association by literature curation

Genes (10):
RHO VHL ARC SRC STAR SMAD4 CTNNB1 GRB2 EGFR CDH1
